Organism: Mus musculus
Source: Enrichr library MGI Mammalian Phenotype Level 4 2024
Set type: genes associated with a phenotype
Resource: http://www.informatics.jax.org/

Genes (30):
Adora2b, Aoc3, Arhgap25, Ccr1, Ccr2, Ccr5, Cd82, Cd99l2, Cdh5, Cttn, Cxcr3, Cytip, Dock8, Edil3, Esam, Esm1, F3, Glg1, Gnai2, Icam1, Itga4, Itgal, Itgam, Lilrb4a, Lrch1,
Lsp1, S100a9, Sell, Tlr2, Vim

Set: Abnormal Cellular Extravasation MP:0009858
